Organism: Homo sapiens
Source: Harmonizome dataset CCLE Cell Line Proteomics
Set type: cell line
Association: gene-cell line associations by differential expression of genes across cell lines
Measurement: protein expression by mass spectrometry

Genes (339):
PBX3, NGLY1, ATP6V1F, GINM1, ZNF444, JAG1, DDX60L, CTU1, TADA2B, SLC7A6, DTX3, WRN, IQCB1, TAF8, KCMF1, SH2D2A, PQBP1, IFT56, FYN, PROSER1, ZC2HC1A, FOXP4, BMP2K, R3HDM4, FBXL12,
GID4, RASSF8, HNRNPA1, CCDC137, TSR3, KIF1B, SCLY, APBB1, GOLGA7B, MLLT11, ZNF593, RPA1, MAFG, TP53I3, MZT2A, ACP6, RAB34, SEC16A, TAOK3, BLM, CCAR1, DNMBP, HSD17B2, IVL, CYCS,
ANKRD46, IPO13, IMPA1, CPAP, CHRNE, TP53BP1, GORAB, BCL7B, APOBEC3C, EVI5L, TRNT1, GSTA5, GOLGA5, PPP1R12C, PARP14, CLDN6, NECAP1, NFIX, EPHX4, SPECC1L, LZTS3, LYN, LPIN2, CDC26, ALAS1,
LMNB2, HIVEP1, SGF29, LIN52, PRPS2, HOOK1, LTA4H, HLA-B, SELENOF, CDCA2, POLD3, RPN2, FLNC, PSMC5, PGM3, MBD1, DBR1, SNAP29, MAP2K6, ANKK1, SEPTIN5, SRSF9, LRRC14, UGT8, RMND5A,
HSD17B12, PPP3R1, SAMD1, EPHA6, ZNF579, CCDC9, RALGPS2, RPRD1A, TIMM23, LRCH3, TMEM43, MEAF6, SECISBP2, SIGIRR, ITPR3, RRBP1, ZNF740, STAT6, FAM133A, TP53INP2, COL6A3, SCFD2, URM1, PPIP5K1, DOCK2,
RPS3A, CLPP, CISD3, TMEM185B, ANP32B, NCOA6, FRMD5, POLE2, DDX17, TMED9, AKR1C2, MED10, KLHL13, STARD7, CAND1, SYT1, GALNT2, MGMT, COQ9, RBKS, ZCCHC7, CSNK2A1, SYMPK, CLPX, LCP2,
ENGASE, UTP3, PM20D2, BTBD2, NPAT, TMPO, SH3BGRL2, EXOSC9, CHD4, RBM45, CLUH, RASSF7, MOCS2, OFD1, MAP4, ACAD9, MED28, SEPTIN3, APOL2, PEX26, PTTG1, TMX2, SLC25A6, SGTA, DPH6,
SMARCA5, THEMIS2, AFAP1L2, KIF13A, DDX23, RPL7, UBE3A, CDC42SE2, HSP90AB1, CSNK1A1, CCDC88A, BARD1, RPS6KB2, UQCRH, C1GALT1C1, PTPRA, EEF2K, TGFB2, TUBGCP4, SHROOM1, MTCL1, NUP42, NDUFAF5, CKAP4, CD151,
UQCC4, MALSU1, RUFY3, RALGAPB, CLK1, SMARCD2, ESS2, MPRIP, PYCR3, APBA1, CIAO2A, RGS14, PPP4R3B, TVP23C, CSTF2, CNPY3, SLC9D1, RPS4X, RPS10P5, SYNE2, SSNA1, FEZ2, RPL36AL, ARHGAP32, MLF2,
LRP1B, NOLC1, MED6, CERS5, PCYT2, ZDHHC5, KCTD5, RND3, VDAC2, CARHSP1, NOP53, FRA10AC1, SEPTIN8, ETFRF1, BCAS1, TMPPE, PNMA2, UPF1, TAF1, LRCH4, LAMA4, PRKCZ, ENOPH1, TTC1, ARHGAP21,
ULK3, CHAF1B, SNAP91, DNAJC3, TPMT, FBXL6, BLZF1, TMEM181, MMP14, PSMD1, MTRES1, U2AF2, DDX52, MTCH1, HGD, QSER1, JPT1, HMGB1, SHKBP1, NSMCE4A, MRPS14, VIM, KIFBP, KIF23, RAB24,
GNAO1, TPM1, REPS1, PCBP4, EIF3L, RSBN1L, HAUS6, RPS19, XRCC5, BOLA3, NCOA7, CDC42BPB, MRPS18B, TMEM259, TAB1, SLC12A5, PTK7, CMSS1, SEC61B, TSPO, POLR2M, DDX19A, MSI1, CCDC57, SMC1B,
MAP2K1, USP40, NAA20, GCN1, NCS1, EIF3C, PPP2R5E, JOSD1, TTL, CWC22, GTF2E1, SF3A3, RRP15, ARF3, KLC4, AKT1S1, ANXA9, TFG, SCAI, ZNHIT1, ACTR1A, TGFBI, RAD51C, MED21, HDHD5,
KAT7, FBLL1, SOX10, PITPNC1, PATL1, YEATS4, NCAM1, EFHD2, LRRC1, SYNE3, PHKG2, NECAP2, TJAP1, PDCD6IP

Gene list: KPL1_BREAST
Invasive Breast Carcinoma cell line (Cancer Cell Line Encyclopedia)
Link: https://depmap.org/portal/cell_line/KPL1_BREAST
